Relations of Homo sapiens RGL2 in curated interaction databases, through Pathway Commons

RGL2 interacts with ADAMTSL4 (IntAct/BioGRID) [PMID 32296183]; CCDC90B (IntAct/BioGRID/HPRD) [PMID 16169070]; CCND1 (IntAct) [PMID 21242975]; CDK4 (IntAct) [PMID 21242975]; CRMP1 (IntAct/BioGRID/HPRD) [PMID 16169070]; CYSRT1 (IntAct/BioGRID) [PMID 32296183]; EEF1G (IntAct/BioGRID/HPRD) [PMID 16169070]; GORASP2 (IntAct/BioGRID) [PMID 32296183]; HRAS (IntAct/BioGRID/HPRD) [PMID 8939933, 15031288, 20936779, 34591612, 34591642]; KAT5 (IntAct/BioGRID/HPRD) [PMID 16169070]; KAT7 (IntAct/BioGRID/HPRD) [PMID 16169070]; KPNA2 (BioGRID) [PMID 21988832]; KPRP (IntAct/BioGRID) [PMID 32296183]; KRAS (BioGRID) [PMID 21988832]; KRTAP10-8 (IntAct/BioGRID) [PMID 32296183]; MAX (BIND) [PMID 12808131]; MYC (BIND) [PMID 12808131]; NOTCH2NLA (IntAct/BioGRID) [PMID 25416956]; NRAS (IntAct/BioGRID) [PMID 21988832, 34591642]; RAC1 (BioGRID) [PMID 8939933]; RALA (BioGRID) [PMID 8939933]; RAP1B (BioGRID/HPRD) [PMID 8939933, 21988832]; RIGI (BioGRID) [PMID 32513696]; TOP3B (BioGRID) [PMID 35748872]; TRIM67 (BioGRID) [PMID 36215168].
RGL2 interacts with UNC119 (IntAct/BioGRID/HPRD) [PMID 16169070]; YWHAB (IntAct/BioGRID) [PMID 36931259]; YWHAE (IntAct/BioGRID) [PMID 36931259]; YWHAG (IntAct/BioGRID) [PMID 36931259]; YWHAH (IntAct/BioGRID) [PMID 36931259]; YWHAQ (IntAct/BioGRID) [PMID 36931259].